cellular response to zinc ion
Escherichia coli K-12, Gene Ontology annotations

Any process that results in a change in state or activity of a cell (in terms of movement, secretion, enzyme production, gene expression, etc.) as a result of a zinc ion stimulus.

Identifier: GO:0071294
Synonyms: cellular response to zinc
Parent terms: is a response to zinc ion; is a cellular response to metal ion
Aspect: biological process
Evidence codes: IEP expression pattern

Genes annotated directly (2):
- zraS (sensor histidine kinase ZraS): acts upstream of or within, IEP PMID:11243806; IEP PMID:26438879
- argT (lysine/arginine/ornithine ABC transporter periplasmic binding protein): acts upstream of or within, IEP PMID:17122063
